Gene set: SKRC20-kidney
Species: Homo sapiens
Database: Enrichr library Achilles fitness
Set type: genes whose shRNA knockdown changes the fitness of a cancer cell line more than in other lines
Resource: http://www.broadinstitute.org/achilles

Fitness increased (86):
- IMPACT (impact RWD domain protein)
- DHX9 (DExH-box helicase 9)
- PEX1 (peroxisomal biogenesis factor 1)
- CNNM4 (cyclin and CBS domain divalent metal cation transport mediator 4)
- ACO2 (aconitase 2)
- DHX38 (DEAH-box helicase 38)
- PHACTR1 (phosphatase and actin regulator 1)
- ZNF766 (zinc finger protein 766)
- SLC18B1 (solute carrier family 18 member B1)
- TRIP12 (thyroid hormone receptor interactor 12)
- DNTT (DNA nucleotidylexotransferase)
- CDA (cytidine deaminase)
- TGIF2 (TGFB induced factor homeobox 2)
- TAF4 (TATA-box binding protein associated factor 4)
- SQOR (sulfide quinone oxidoreductase)
- AGTRAP (angiotensin II receptor associated protein)
- ZNF20 (zinc finger protein 20)
- PREPL (prolyl endopeptidase like)
- UBR2 (ubiquitin protein ligase E3 component n-recognin 2)
- LUC7L (LUC7 like)
- NR4A3 (nuclear receptor subfamily 4 group A member 3)
- ASPH (aspartate beta-hydroxylase)
- HIBADH (3-hydroxyisobutyrate dehydrogenase)
- RFC1 (replication factor C subunit 1)
- SLC30A7 (solute carrier family 30 member 7)
- CASP5 (caspase 5)
- BHLHE22 (basic helix-loop-helix family member e22)
- SMARCA5 (SNF2 related chromatin remodeling ATPase 5)
- GLYCTK (glycerate kinase)
- ITGA4 (integrin subunit alpha 4)
- PRPF3 (pre-mRNA processing factor 3)
- CLDN14 (claudin 14)
- HIF1A (hypoxia inducible factor 1 subunit alpha)
- DUS3L (dihydrouridine synthase 3 like)
- SULT4A1 (sulfotransferase family 4A member 1)
- PTGER1 (prostaglandin E receptor 1)
- SRSF3 (serine and arginine rich splicing factor 3)
- SLC2A5 (solute carrier family 2 member 5)
- DNASE1L2 (deoxyribonuclease 1 like 2)
- CD58 (CD58 molecule)
- HNF4G (hepatocyte nuclear factor 4 gamma)
- LPAR4 (lysophosphatidic acid receptor 4)
- DRG2 (developmentally regulated GTP binding protein 2)
- PARP10 (poly(ADP-ribose) polymerase family member 10)
- GTPBP3 (GTP binding protein 3, mitochondrial)
- DNAJC6 (DnaJ heat shock protein family (Hsp40) member C6)
- ZBTB40 (zinc finger and BTB domain containing 40)
- FZD3 (frizzled class receptor 3)
- SLC10A5 (solute carrier family 10 member 5)
- RHAG (Rh associated glycoprotein)
- LSM6 (LSM6 homolog, U6 small nuclear RNA and mRNA degradation associated)
- MOCS2 (molybdenum cofactor synthesis 2)
- LOC390877 (adenylate kinase isoenzyme 1-like)
- SATL1 (spermidine/spermine N1-acetyl transferase like 1)
- EML2 (EMAP like 2)
- MDK (midkine)
- SLC25A27 (solute carrier family 25 member 27)
- KDM3B (lysine demethylase 3B)
- NPTN (neuroplastin)
- ARPC1B (actin related protein 2/3 complex subunit 1B)
- CHRNG (cholinergic receptor nicotinic gamma subunit)
- TFPI (tissue factor pathway inhibitor)
- MED14 (mediator complex subunit 14)
- TP53 (tumor protein p53)
- LYZL1 (lysozyme like 1)
- CAD (carbamoyl-phosphate synthetase 2, aspartate transcarbamylase, and dihydroorotase)
- ZNF775 (zinc finger protein 775)
- IMMP1L (inner mitochondrial membrane peptidase subunit 1)
- BACH1 (BTB domain and CNC homolog 1)
- ACSS1 (acyl-CoA synthetase short chain family member 1)
- KRT28 (keratin 28)
- EP300 (EP300 lysine acetyltransferase)
- ZMYND11 (zinc finger MYND-type containing 11)
- PTGFR (prostaglandin F receptor)
- THBS1 (thrombospondin 1)
- PPP3CA (protein phosphatase 3 catalytic subunit alpha)
- DNAJC16 (DnaJ heat shock protein family (Hsp40) member C16)
- IL18 (interleukin 18)
- CWC15 (CWC15 spliceosome associated protein)
- LSM4 (LSM4 homolog, U6 small nuclear RNA and mRNA degradation associated)
- GUSBP4 (GUSB pseudogene 4)
- ZNF625-ZNF20 (ZNF625-ZNF20 readthrough (NMD candidate))
- OLIG3 (oligodendrocyte transcription factor 3)
- RHOA (ras homolog family member A)
- EFHC1 (EF-hand domain containing 1)
- NEK2 (NIMA related kinase 2)

Fitness decreased (97):
- SCAP (SREBF chaperone)
- GPR174 (G protein-coupled receptor 174)
- DCTN1 (dynactin subunit 1)
- PIK3R6 (phosphoinositide-3-kinase regulatory subunit 6)
- ABCB7 (ATP binding cassette subfamily B member 7)
- GDPD5 (glycerophosphodiester phosphodiesterase domain containing 5)
- KRT5 (keratin 5)
- GNPTAB (N-acetylglucosamine-1-phosphate transferase subunits alpha and beta)
- AXL (AXL receptor tyrosine kinase)
- GMPR (guanosine monophosphate reductase)
- GNA13 (G protein subunit alpha 13)
- MICU3 (mitochondrial calcium uptake 3)
- PSMC1 (proteasome 26S subunit, ATPase 1)
- AHCYL1 (adenosylhomocysteinase like 1)
- DMBX1 (diencephalon/mesencephalon homeobox 1)
- NPRL2 (NPR2 like, GATOR1 complex subunit)
- URI1 (URI1 prefoldin like chaperone)
- AGAP3 (ArfGAP with GTPase domain, ankyrin repeat and PH domain 3)
- EPHA8 (EPH receptor A8)
- ARF4 (ARF GTPase 4)
- LPAR3 (lysophosphatidic acid receptor 3)
- APAF1 (apoptotic peptidase activating factor 1)
- BRWD1 (bromodomain and WD repeat domain containing 1)
- USP9X (ubiquitin specific peptidase 9 X-linked)
- ERI1 (exoribonuclease 1)
- POU3F4 (POU class 3 homeobox 4)
- RBP2 (retinol binding protein 2)
- IRF6 (interferon regulatory factor 6)
- PI4KAP2 (phosphatidylinositol 4-kinase alpha pseudogene 2)
- GFOD2 (Gfo/Idh/MocA-like oxidoreductase domain containing 2)
- TXNDC17 (thioredoxin domain containing 17)
- ATP6V1B2 (ATPase H+ transporting V1 subunit B2)
- RASSF2 (Ras association domain family member 2)
- KPNA3 (karyopherin subunit alpha 3)
- UFC1 (ubiquitin-fold modifier conjugating enzyme 1)
- TEAD1 (TEA domain transcription factor 1)
- OSTM1 (osteoclastogenesis associated transmembrane protein 1)
- EPHA5 (EPH receptor A5)
- KIF16B (kinesin family member 16B)
- ENAM (enamelin)
- PSMD11 (proteasome 26S subunit, non-ATPase 11)
- ZEB2 (zinc finger E-box binding homeobox 2)
- SPR (sepiapterin reductase)
- B4GALT7 (beta-1,4-galactosyltransferase 7)
- OR52L1 (olfactory receptor family 52 subfamily L member 1)
- TSC22D2 (TSC22 domain family member 2)
- THAP12 (THAP domain containing 12)
- DGCR2 (DiGeorge syndrome critical region gene 2)
- SULT1C4 (sulfotransferase family 1C member 4)
- SUPT16H (SPT16 homolog, facilitates chromatin remodeling subunit)
- PABPN1 (poly(A) binding protein nuclear 1)
- TNFSF12-TNFSF13 (TNFSF12-TNFSF13 readthrough)
- GATA6 (GATA binding protein 6)
- CAB39 (calcium binding protein 39)
- COPB2 (coat protein complex I subunit beta 2)
- SMARCA4 (SWI/SNF related BAF chromatin remodeling complex subunit ATPase 4)
- ECE1 (endothelin converting enzyme 1)
- SKA2 (spindle and kinetochore associated complex subunit 2)
- HNRNPLL (heterogeneous nuclear ribonucleoprotein L like)
- NUDT9 (nudix hydrolase 9)
- NRAS (NRAS proto-oncogene, GTPase)
- RNF138 (ring finger protein 138)
- IGFBP5 (insulin like growth factor binding protein 5)
- ISCU (iron-sulfur cluster assembly enzyme)
- DARS1 (aspartyl-tRNA synthetase 1)
- FAF1 (Fas associated factor 1)
- TOMM40 (translocase of outer mitochondrial membrane 40)
- BUB1B (BUB1 mitotic checkpoint serine/threonine kinase B)
- RBMX (RNA binding motif protein X-linked)
- TRIM17 (tripartite motif containing 17)
- NOP16 (NOP16 nucleolar protein)
- DCLRE1C (DNA cross-link repair 1C)
- CYP51A1 (cytochrome P450 family 51 subfamily A member 1)
- POLM (DNA polymerase mu)
- SNRPF (small nuclear ribonucleoprotein polypeptide F)
- UBE3B (ubiquitin protein ligase E3B)
- GATAD2A (GATA zinc finger domain containing 2A)
- RBMXL1 (RBMX like 1)
- ATP12A (ATPase H+/K+ transporting non-gastric alpha2 subunit)
- TUBGCP3 (tubulin gamma complex component 3)
- UNC5C (unc-5 netrin receptor C)
- CEACAM3 (CEA cell adhesion molecule 3)
- ARNT (aryl hydrocarbon receptor nuclear translocator)
- MAPK14 (mitogen-activated protein kinase 14)
- TAOK1 (TAO kinase 1)
- ATN1 (atrophin 1)
- MAN2B2 (mannosidase alpha class 2B member 2)
- RPAP1 (RNA polymerase II associated protein 1)
- PCDH17 (protocadherin 17)
- GPR141 (G protein-coupled receptor 141)
- SRY (sex determining region Y)
- PARP6 (poly(ADP-ribose) polymerase family member 6)
- ZNF35 (zinc finger protein 35)
- MDM4 (MDM4 regulator of p53)
- WFDC11 (WAP four-disulfide core domain 11)
- USP5 (ubiquitin specific peptidase 5)
- TFAP2A (transcription factor AP-2 alpha)
